immunodeficiency 97
Mus musculus, Alliance of Genome Resources disease annotations

A T cell and NK cell immunodeficiency that is characterized by variable features and and that has material basis in compound heterozygous mutation in the PIK3CG gene on chromosome 7q22.

Identifier: DOID:0061067
Synonyms: IMD97; immunodeficiency 97 with autoinflammation
Parent terms: is a autosomal recessive disease; is a T cell and NK cell immunodeficiency; is a Hereditary Autoinflammatory Diseases
Evidence codes: IEA electronic annotation

Associated genes (1):
- Pik3cg (phosphatidylinositol-4,5-bisphosphate 3-kinase catalytic subunit gamma): implicated via orthology, IEA based on PIK3CG (Hsa)
